LOXL3 (Homo sapiens): relations recorded in curated interaction databases

LOXL3 interacts with APMAP (IntAct/HPRD) [PMID 16169070]; CLINT1 (IntAct/BioGRID) [PMID 28514442, 33961781]; CTU1 (BioGRID) [PMID 33961781]; DEFB136 (BioGRID) [PMID 33961781]; EDEM1 (IntAct/BioGRID) [PMID 28514442, 33961781]; FANCG (BioGRID) [PMID 33961781]; FN1 (IntAct) [PMID 26954549]; GATAD2B (IntAct) [PMID 25118846]; HSPA5 (IntAct/BioGRID) [PMID 28514442, 33961781]; HSPG2 (BioGRID) [PMID 33961781]; IGFL3 (BioGRID) [PMID 33961781]; LTBP1 (IntAct/BioGRID) [PMID 28514442, 33961781]; MSI1 (IntAct/BioGRID) [PMID 28514442, 33961781]; MSI2 (IntAct/BioGRID) [PMID 28514442]; MYCN (BioGRID) [PMID 35013218]; POGLUT2 (IntAct/BioGRID) [PMID 28514442]; POTEE (BioGRID) [PMID 33961781]; RPL23 (IntAct/BioGRID) [PMID 28514442, 33961781]; SENP5 (IntAct/BioGRID) [PMID 28514442, 33961781]; SETX (BioGRID) [PMID 33961781]; SNAI1 (BioGRID) [PMID 35841383]; SUFU (IntAct/BioGRID) [PMID 28514442, 33961781]; TRMT2A (BioGRID) [PMID 33961781]; VPS26B (IntAct/BioGRID) [PMID 28514442, 33961781]; VPS35 (BioGRID) [PMID 33961781].